abnormal humoral immune response
Mus musculus, Mouse Genome Informatics, Mammalian Phenotype annotations of single-gene genotypes

any functional anomaly of the aspect of immunity that is mediated by secreted antibodies produced in the cells of the B lymphocyte lineage (B cell) and the accessory processes that accompany it, including Th2 activation and cytokine production, germinal center formation and isotype switching, affinity maturation and memory cell generation; it also refers to the effector functions of antibody, which include pathogen and toxin neutralization, classical complement activation, and opsonin promotion of phagocytosis and pathogen elimination

Identifier: MP:0001800
Synonyms: abnormal humoural immune response; antibody-mediated immune response abnormalities; humoral immune response dysfunction; humoural immune response dysfunction
Parent terms: is a abnormal immune system physiology
Child terms with annotated genes: abnormal complement pathway (24); abnormal immunoglobulin level (510); impaired humoral immune response (40); enhanced humoral immune response (11)
Further genes annotated only to more specific terms: 435

Genes whose perturbation gives this phenotype (119):
- Acsl3 (acyl-CoA synthetase long-chain family member 3): Acsl3<Gt(OST148301)Lex>/Acsl3<Gt(OST148301)Lex>
- Aicda (activation-induced cytidine deaminase): Aicda<m1Btlr>/Aicda<m1Btlr>; Aicda<m2Btlr>/Aicda<m2Btlr>
- Aoah (acyloxyacyl hydrolase): Aoah<tm1Rsm>/Aoah<tm1Rsm> PMID:12810692
- Arhgef1 (Rho guanine nucleotide exchange factor 1): Arhgef1<tm1Kdf>/Arhgef1<tm1Kdf> PMID:11526402
- Arhgef6 (Rac/Cdc42 guanine nucleotide exchange factor 6): Arhgef6<tm1Kdf>/Arhgef6<tm1Kdf> PMID:18378701
- Atp11c (ATPase, class VI, type 11C): Atp11c<ambr>/Y PMID:21423173
- Bcl10 (B cell leukemia/lymphoma 10): Bcl10<tm1Swm>/Bcl10<tm1Swm> PMID:12910267; Bcl10<m1Btlr>/Bcl10<m1Btlr>
- Bcl3 (B cell leukemia/lymphoma 3): Bcl3<tm1Ver>/Bcl3<tm1Ver> PMID:9009202; Bcl3<m1Btlr>/Bcl3<m1Btlr>
- Bcl6 (B cell leukemia/lymphoma 6): Bcl6<tm1Rdf>/Bcl6<tm1Rdf> PMID:9171827; Bcl6<tm2Rdf>/Bcl6<tm2Rdf> PMID:9171827
- Bst1 (bone marrow stromal cell antigen 1): Bst1<tm1Thir>/Bst1<tm1Thir> PMID:9780166
- Btk (Bruton agammaglobulinemia tyrosine kinase): Btk<tm1Gsv>/Y PMID:14634110
- Btla (B and T lymphocyte associated): Btla<tm1Kmm>/Btla<tm1Kmm> PMID:12796776
- C3 (complement component 3): C3<tm1Crr>/C3<tm1Crr> PMID:8752901
- C4b (complement C4B): C4b<tm1Crr>/C4b<tm1Crr> PMID:8752901
- C5ar1 (complement component 5a receptor 1): C5ar1<tm1Cge>/C5ar1<tm1Cge> PMID:8781237
- Cabin1 (calcineurin binding protein 1): Cabin1<tm1.1Che>/Cabin1<tm1.1Che> PMID:11714752
- Ccr7 (C-C motif chemokine receptor 7): Ccr7<tm1Rfor>/Ccr7<tm1Rfor> PMID:10520991
- Cd180 (CD180 antigen): Cd180<tm1Kmiy>/Cd180<tm1Kmiy> PMID:10880523
- Cd19 (CD19 antigen): Cd19<tm1Tft>/Cd19<tm1Tft> PMID:11509585
- Cd22 (CD22 antigen): Cd22<m1Btlr>/Cd22<m1Btlr>
- Cd37 (CD37 antigen): Cd37<tm1Hor>/Cd37<tm1Hor> PMID:10891477
- Cd38 (CD38 antigen): Cd38<tm1Lnd>/Cd38<tm1Lnd> PMID:9694721
- Cd40 (CD40 antigen): Cd40<tm1Kik>/Cd40<tm1Kik> PMID:7534202; Cd40<m2Btlr>/Cd40<m2Btlr>
- Cd59a (CD59a antigen): Cd59a<tm1Bpm>/Cd59a<tm1Bpm> PMID:17296227
- Cd69 (CD69 antigen): Cd69<tm1Fsm>/Cd69<tm1Fsm> PMID:10733501; Cd69<tm1Naka>/Cd69<tm1Naka> PMID:22474373
- Cd79a (CD79A antigen (immunoglobulin-associated alpha)): Cd79a<tm6Cgn>/Cd79a<tm6Cgn> PMID:16860757; Cd79a<m1Btlr>/Cd79a<m1Btlr>; Cd79a<tm1.1Rsky>/Cd79a<tm1.1Rsky> PMID:21841126
- Cd83 (CD83 antigen): Cd83<tm1Tft>/Cd83<tm1Tft> PMID:11955430
- Cd86 (CD86 antigen): Cd86<tm1Shr>/Cd86<tm1Shr> PMID:9075931
- Cebpb (CCAAT/enhancer binding protein beta): Cebpb<tm1Vpo>/Cebpb<tm1Vpo> PMID:7744000
- Clec9a (C-type lectin domain family 9, member a): Clec9a<tm1.1Kens>/Clec9a<tm1.1Kens> PMID:22209163
- Cmah (cytidine monophospho-N-acetylneuraminic acid hydroxylase): Cmah<tm1Ykoz>/Cmah<tm1Ykoz> PMID:17296732
- Cr2 (complement receptor 2): Cr2<tm1Crr>/Cr2<tm1Crr> PMID:10779753
- Ctss (cathepsin S): Ctss<tm1Hap>/Ctss<tm1Hap> PMID:15661938
- Cyld (CYLD lysine 63 deubiquitinase): Cyld<tm1.1Awai>/Cyld<tm1.1Awai> PMID:17923499
- Dapp1 (dual adaptor for phosphotyrosine and 3-phosphoinositides 1): Dapp1<Gt(OST111213)Lex>/Dapp1<Gt(OST111213)Lex> PMID:14588241
- Dcn (decorin): Dcn<tm1Ioz>/Dcn<tm1Ioz> PMID:15331421
- Dhrs4 (dehydrogenase/reductase 4): Dhrs4<tm1Lex>/Dhrs4<tm1Lex>
- Diaph1 (diaphanous related formin 1): Diaph1<tm1.1Sna>/Diaph1<tm1.1Sna> PMID:17682067
- Dock2 (dedicator of cyto-kinesis 2): Dock2<m1Btlr>/Dock2<m1Btlr>; Dock2<m2Btlr>/Dock2<m2Btlr>; Dock2<m2Btlr>/Dock2<m2Btlr> PMID:22761313; 1 more
- Dock8 (dedicator of cytokinesis 8): Dock8<cpm>/Dock8<cpm> PMID:19898472; Dock8<pri>/Dock8<pri> PMID:19898472
- Dusp14 (dual specificity phosphatase 14): Dusp14<Gt(OST210117)Lex>/Dusp14<Gt(OST210117)Lex> PMID:24403530
- Ebf1 (early B cell factor 1): Ebf1<m2Btlr>/Ebf1<m2Btlr>
- Fasl (Fas ligand): Fasl<m1Btlr>/Fasl<m1Btlr>
- Fcer1a (Fc receptor, IgE, high affinity I, alpha polypeptide): Fcer1a<tm1Ftl>/Fcer1a<tm1Ftl> PMID:12165533
- Fcer2a (Fc receptor, IgE, low affinity II, alpha polypeptide): Fcer2a<tm1Kik>/Fcer2a<tm1Kik> PMID:8041705
- Fcrla (Fc receptor-like A): Fcrla<tm1.1Cln>/Fcrla<tm1.1Cln> PMID:20668221
- Flg (filaggrin): Flg<tm1Amag>/Flg<tm1Amag> PMID:22409988
- Fli1 (Fli1 proto-oncogene, ETS transcription factor): Fli1<tm1.1Dkw>/Fli1<tm1.1Dkw> PMID:18641300
- Foxn1 (forkhead box N1): Foxn1<nu-str>/Foxn1<nu-str>
- Ggta1 (glycoprotein galactosyltransferase alpha 1, 3): Ggta1<tm1Jbl>/Ggta1<tm1Jbl> PMID:15161001
- Gon4l (gon-4 like): Gon4l<justy>/Gon4l<justy> PMID:20530203
- Gpx7 (glutathione peroxidase 7): Gpx7<tm1Whle>/Gpx7<tm1Whle> PMID:23123197
- Gt(ROSA)26Sor (gene trap ROSA 26, Philippe Soriano): Gt(ROSA)26Sor<tm1(Mirn155)Rsky>/Gt(ROSA)26Sor<tm1(Mirn155)Rsky> PMID:17463289; Gt(ROSA)26Sor<tm2.1(Cd74/MOG)Awai>/Gt(ROSA)26Sor<+> PMID:18832734
- H2-Ab1 (histocompatibility 2, class II antigen A, beta 1): H2-Ab1<b-tm1Gru>/H2-Ab1<b-tm1Gru> PMID:1910207
- Hcls1 (hematopoietic cell specific Lyn substrate 1): Hcls1<tm1Wtn>/Hcls1<tm1Wtn> PMID:7641686; Hcls1<tm2Wtn>/Hcls1<tm2Wtn> PMID:7641686
- Hephl1 (hephaestin-like 1): Hephl1<cw-thd>/Hephl1<cw-thd>
- Icosl (icos ligand): Icosl<tm1Kplm>/Icosl<tm1Kplm> PMID:12714510
- Ifng (interferon gamma): Ifng<tm1Ts>/Ifng<tm1Ts> PMID:9469425
- Igh (immunoglobulin heavy chain complex): Igh<tm2.1Hws>/Igh<tm2.1Hws> PMID:16754718
- Ighm (immunoglobulin heavy constant mu): Ighm<tm1Che>/Ighm<tm1Che> PMID:9590224; Ighm<tm1Cgn>/Ighm<tm1Cgn> PMID:11035071
- Igkc (immunoglobulin kappa constant): Igkc<tm1Bgmn>/Igkc<tm1Bgmn> PMID:7664778
- Ikbkg (inhibitor of kappaB kinase gamma): Ikbkg<tm1Dwb>/Ikbkg<tm1Dwb> PMID:18490708
- Il4 (interleukin 4): Il4<tm1Cgn>/Il4<tm1Cgn> PMID:10330435
- Irf8 (interferon regulatory factor 8): Irf8<tm1Hor>/Irf8<tm1Hor> PMID:22209163
- Itfg2 (integrin alpha FG-GAP repeat containing 2): Itfg2<Gt(OST215121)Lex>/Itfg2<Gt(OST215121)Lex> PMID:23997217
- Itgal (integrin alpha L): Itgal<tm1Hlz>/Itgal<tm1Hlz> PMID:15955836
- Jchain (immunoglobulin joining chain): Jchain<tm1Tl>/Jchain<tm1Tl> PMID:11535625; Jchain<tm2(Myc)Tl>/Jchain<tm2(Myc)Tl> PMID:11535625
- Lta (lymphotoxin A): Lta<tm1Tab>/Lta<tm1Tab> PMID:7636227; Lta<tm1Dch>/Lta<tm1Dch> PMID:9133428; Lta<tm1.1Sned>/Lta<tm1.1Sned> PMID:16705172; 1 more
- Ltb (lymphotoxin B): Ltb<tm1Flv>/Ltb<tm1Flv> PMID:9133428; Ltb<tm1Krn>/Ltb<tm1Krn> PMID:12115620
- Ltbr (lymphotoxin B receptor): Ltbr<m1Btlr>/Ltbr<m1Btlr>; Ltbr<m2Btlr>/Ltbr<m2Btlr>
- Map4k1 (mitogen-activated protein kinase kinase kinase kinase 1): Map4k1<tm1Tht>/Map4k1<tm1Tht> PMID:17115060
- Mark2 (MAP/microtubule affinity regulating kinase 2): Mark2<tm1Hpw>/Mark2<tm1Hpw> PMID:11287624
- Mir155 (microRNA 155): Mir155<tm1Rsky>/Mir155<tm1Rsky> PMID:17463289; Mir155<tm1.1Rsky>/Mir155<tm1.1Rsky> PMID:17463289
- Mlh1 (mutL homolog 1): Mlh1<m1Btlr>/Mlh1<m1Btlr>; Mlh1<m2Btlr>/Mlh1<m2Btlr>; Mlh1<m3Btlr>/Mlh1<m3Btlr>
- Mtor (mechanistic target of rapamycin kinase): Mtor<tm1Lgm>/Mtor<tm1Lgm> PMID:21079150
- Mybl1 (Myb proto-oncogene like 1): Mybl1<tm1Epr>/Mybl1<tm1Epr> PMID:11207276
- Nfkb1 (nuclear factor of kappa light polypeptide gene enhancer in B cells 1, p105): Nfkb1<tm1Brv>/Nfkb1<tm1Brv> PMID:9529315; Nfkb1<tm1Bal>/Nfkb1<tm1Bal> PMID:7834752; Nfkb1<M3Btlr>/Nfkb1<M3Btlr>; 3 more
- Nfkbia (nuclear factor of kappa light polypeptide gene enhancer in B cells inhibitor, alpha): Nfkbia<tm1Fey>/Nfkbia<tm1Fey> PMID:11067893
- Pax5 (paired box 5): Pax5<m3Btlr>/Pax5<m3Btlr>
- Pde7a (phosphodiesterase 7A): Pde7a<Gt(Betageo-puro)1Yang>/Pde7a<Gt(Betageo-puro)1Yang> PMID:14662840
- Pik3cd (phosphatidylinositol-4,5-bisphosphate 3-kinase catalytic subunit delta): Pik3cd<tm1Jni>/Pik3cd<tm1Jni> PMID:12446777; Pik3cd<tm1Tnr>/Pik3cd<tm1Tnr> PMID:12235209; Pik3cd<m1Btlr>/Pik3cd<m1Btlr>
- Pik3r1 (phosphoinositide-3-kinase regulatory subunit 1): Pik3r1<tm1Tka>/Pik3r1<tm1Tka> PMID:9888854
- Plcg2 (phospholipase C, gamma 2): Plcg2<M3Btlr>/Plcg2<M3Btlr>
- Pparg (peroxisome proliferator activated receptor gamma): Pparg<tm1Tka>/Pparg<+> PMID:10549291
- Prap1 (proline-rich acidic protein 1): Prap1<tm1Lex>/Prap1<tm1Lex>
- Prdm11 (PR domain containing 11): Prdm11<tm1.1Ahl>/Prdm11<tm1.1Ahl> PMID:26263558
- Prkcb (protein kinase C, beta): Prkcb<tm1Tara>/Prkcb<tm1Tara> PMID:8670417; Prkcb<tm1Tara>/Prkcb<+> PMID:8670417; Prkcb<tilc>/Prkcb<tilc> PMID:23552399; 1 more
- Prkdc (protein kinase, DNA activated, catalytic polypeptide): Prkdc<scid>/Prkdc<scid> PMID:6823332; Prkdc<m7Btlr>/Prkdc<m7Btlr>
- Ptpn6 (protein tyrosine phosphatase, non-receptor type 6): Ptpn6<me>/Ptpn6<me> PMID:1184950
- Ptprc (protein tyrosine phosphatase receptor type C): Ptprc<m2Btlr>/Ptprc<m2Btlr>
- Rag2 (recombination activating gene 2): Rag2<m1Btlr>/Rag2<m1Btlr>
- Rasgrp1 (RAS guanyl releasing protein 1): Rasgrp1<tm1Jstn>/Rasgrp1<tm1Jstn> PMID:16301621; Rasgrp1<m1Btlr>/Rasgrp1<m1Btlr>
- Rasgrp3 (RAS, guanyl releasing protein 3): Rasgrp3<tm1Jstn>/Rasgrp3<tm1Jstn> PMID:16301621
- Rbpj (recombination signal binding protein for immunoglobulin kappa J region): Rbpj<tm1Kyo>/Rbpj<tm1Kyo> PMID:17658279
- Rel (Rel proto-oncogene, NFKB subunit): Rel<tm1Grd>/Rel<tm1Grd> PMID:7649478; Rel<tm1Grd>/Rel<+> PMID:7649478
- Relb (Relb proto-oncogene, NFKB subunit): Relb<tm1Brv>/Relb<tm1Brv> PMID:9164938
- Rgs13 (regulator of G-protein signaling 13): Rgs13<tm1.1Jhk>/Rgs13<tm1.1Jhk> PMID:23533672
- Sash3 (SAM and SH3 domain containing 3): Sash3<tm1Hlz>/Sash3<tm1Hlz> PMID:16227612
- Sh2d1a (SH2 domain containing 1A): Sh2d1a<tm1Cpt>/Sh2d1a<tm1Cpt> PMID:15774582; Sh2d1a<tm1Cpt>/Sh2d1a<tm1Cpt> PMID:22613797; Sh2d1a<tm1Cpt>/Y PMID:22613797
- Sh2d3c (SH2 domain containing 3C): Sh2d3c<tm1Lex>/Sh2d3c<tm1Lex> PMID:20505138
- Sharpin (SHANK-associated RH domain interacting protein): Sharpin<cpdm>/Sharpin<cpdm> PMID:10201907
- Spib (Spi-B transcription factor (Spi-1/PU.1 related)): Spib<tm1Mcs>/Spib<tm1Mcs> PMID:9384589
- Spns2 (SPNS lysolipid transporter 2, sphingosine-1-phosphate): Spns2<tm1a(KOMP)Wtsi>/Spns2<tm1a(KOMP)Wtsi> PMID:22664872
- Sppl2a (signal peptide peptidase like 2A): Sppl2a<chompB>/Sppl2a<chompB> PMID:23267013
- Stat6 (signal transducer and activator of transcription 6): Stat6<tm1Gru>/Stat6<tm1Gru> PMID:12441072
- Sting1 (stimulator of interferon response cGAMP interactor 1): Sting1<gt>/Sting1<gt> PMID:23989956
- Stk4 (serine/threonine kinase 4): Stk4<m1Btlr>/Stk4<m1Btlr>
- Tacr1 (tachykinin receptor 1): Tacr1<tm1Nge>/Tacr1<tm1Nge> PMID:8781237
- Tnf (tumor necrosis factor): Lta/Tnf<tm1Eug>/Lta/Tnf<tm1Eug> PMID:8671586
- Tnfrsf13c (tumor necrosis factor receptor superfamily, member 13c): Tnfrsf13c<tm1Msc>/Tnfrsf13c<tm1Msc> PMID:15294946
- Tnfsf13b (tumor necrosis factor (ligand) superfamily, member 13b): Tnfsf13b<tm1Msc>/Tnfsf13b<tm1Msc> PMID:11509691
- Tom1l2 (target of myb1-like 2 (chicken)): Tom1l2<Gt(XG909)Byg>/Tom1l2<Gt(XG909)Byg> PMID:18343975
- Traf5 (TNF receptor-associated factor 5): Traf5<tm1Hna>/Traf5<tm1Hna> PMID:10449775
- Uxs1 (UDP-glucuronate decarboxylase 1): Uxs1<tm1Lex>/Uxs1<+>
- Vav1 (vav guanine nucleotide exchange factor 1): Vav1<m1Btlr>/Vav1<m1Btlr>
- Xrcc5 (X-ray repair complementing 5): Xrcc5<tm1Nus>/Xrcc5<tm1Nus> PMID:12810694
- Zap70 (zeta-chain (TCR) associated protein kinase): Zap70<m6Hefl>/Zap70<m6Hefl> PMID:17767948; Zap70<m1Btlr>/Zap70<m1Btlr>; Zap70<m5Btlr>/Zap70<m5Btlr>; 2 more
- Zbtb7b (zinc finger and BTB domain containing 7B): Zbtb7b<hpls>/Zbtb7b<hpls>
- Zfp574 (zinc finger protein 574): Zfp574<m1Btlr>/Zfp574<m1Btlr> PMID:39047044; Zfp574<em1Btlr>/Zfp574<em1Btlr> PMID:39047044
